Organism: Sus scrofa
Source: Gene Ontology annotations
Aspect: molecular function
Evidence codes: IEA electronic annotation

Genes annotated directly (2):
- RSF1 (remodeling and spacing factor 1): enables, IEA
- SMARCA5 (SWI/SNF related, matrix associated, actin dependent regulator of chromatin, subfamily a, member 5): enables, IEA

Further genes annotated to more specific terms (3):
SMARCA1, SMARCA4, SMARCAD1

GO term: histone octamer slider activity
A chromatin remodeler activity that slides core histone octamers along chromosomal DNA.
Identifier: GO:0140751
Synonyms: histone octamer sliding activity
Parent terms: is a ATP-dependent chromatin remodeler activity
Child terms with annotated genes: nucleosome array spacer activity (4)
